Pathway: L-cysteine degradation III
Species: Homo sapiens
Database: Biocyc, Enrichment Map gene sets
Identifier: PWY-5329

Genes (3):
CISD1, GOT1, MPST
